Organism: Homo sapiens
Source: GTRD 20.06 (part 1 of 3)
Method: at least one ChIP-seq meta-cluster of the factor in the promoter, -1000 to +100 bp from the transcription start site

Bound genes (9010):
AAAS, AACS, AAGAB, AAK1, AAMDC, AAMP, AARS1, AARS2, AASDH, AASDHPPT, AATF, ABCA11P, ABCA15P, ABCA7, ABCB10, ABCB7, ABCB9, ABCC5, ABCD1, ABCD3, ABHD10, ABHD11, ABHD12, ABHD13, ABHD14A,
ABHD14A-ACY1, ABHD14B, ABHD15, ABHD16A, ABHD17B, ABHD18, ABHD2, ABHD3, ABHD4, ABHD5, ABI1, ABITRAM, ABL1, ABLIM2, ABRAXAS2, ABT1, ABTB1, ABTB2, AC001226.1, AC002310.2, AC002310.4, AC002470.1, AC004771.3, AC004803.1, AC004832.4,
AC004839.2, AC004908.2, AC005288.1, AC005332.1, AC005332.4, AC005342.1, AC005523.1, AC005618.1, AC005696.1, AC005828.3, AC005920.1, AC006449.6, AC006974.2, AC007029.1, AC007250.1, AC007405.3, AC007663.3, AC007686.3, AC007881.3, AC007952.4, AC008406.3, AC008443.3, AC008443.4, AC008572.1, AC008608.2,
AC008667.4, AC008686.1, AC008734.2, AC008735.2, AC008750.5, AC008763.1, AC008764.6, AC008825.1, AC009126.1, AC009133.2, AC009133.4, AC009163.7, AC009309.1, AC009403.2, AC009812.1, AC009961.1, AC010205.1, AC010271.2, AC010319.3, AC010336.1, AC010504.1, AC010654.1, AC010761.2, AC011445.2, AC011466.1,
AC011815.1, AC012313.7, AC012313.9, AC012358.3, AC012485.1, AC012615.1, AC012676.3, AC013394.1, AC013403.2, AC013565.3, AC015726.2, AC015795.1, AC015802.4, AC015849.2, AC015908.4, AC015912.3, AC016027.1, AC016257.1, AC016738.1, AC016773.1, AC017083.1, AC018766.1, AC019254.1, AC020659.2, AC020765.2,
AC020910.5, AC020922.4, AC020978.4, AC022098.4, AC022509.4, AC022613.2, AC023509.3, AC024575.1, AC024651.2, AC025262.1, AC025287.2, AC025766.1, AC026191.1, AC026202.2, AC026691.1, AC027279.2, AC034102.3, AC044784.1, AC048341.2, AC055811.3, AC064801.1, AC064836.3, AC067750.1, AC067930.1, AC068205.2,
AC068580.1, AC068724.1, AC068831.6, AC069185.1, AC069213.1, AC073263.2, AC073314.1, AC073333.1, AC074029.3, AC074032.1, AC074044.1, AC074212.1, AC078846.1, AC079305.1, AC079447.1, AC079834.2, AC079949.1, AC079949.2, AC080013.5, AC082651.4, AC083843.2, AC083880.1, AC084018.2, AC084036.1, AC084125.1,
AC084211.1, AC084864.1, AC087239.1, AC087289.2, AC087362.1, AC087388.1, AC087521.3, AC087623.2, AC090023.2, AC090409.1, AC090607.5, AC091212.1, AC091271.1, AC092143.2, AC092171.4, AC092279.1, AC092944.1, AC093249.2, AC093512.1, AC093766.1, AC098850.2, AC098934.4, AC099811.5, AC100778.3, AC100801.1,
AC100810.3, AC100830.2, AC100835.1, AC103876.1, AC103952.1, AC104187.1, AC104534.1, AC104662.2, AC105137.2, AC105935.1, AC106028.2, AC107294.1, AC108134.2, AC110285.6, AC110769.2, AC112907.3, AC113331.1, AC114271.1, AC114956.1, AC117394.2, AC120024.1, AC120498.9, AC121338.2, AC123595.2, AC126175.2,
AC127002.2, AC130343.2, AC131009.3, AC131235.3, AC132872.1, AC133552.5, AC134349.1, AC134682.1, AC134772.1, AC135050.5, AC135178.4, AC137590.2, AC137630.3, AC138207.4, AC139530.1, AC142472.1, AC145124.1, AC145285.3, AC145285.6, AC231533.1, AC233280.1, AC233992.3, AC242426.2, AC242426.3, AC243571.2,
AC243960.1, AC245014.3, AC245052.1, ACAA1, ACACA, ACAD10, ACAD9, ACADM, ACADS, ACADVL, ACAP2, ACAP3, ACAT1, ACBD3, ACBD4, ACBD5, ACD, ACER2, ACER3, ACIN1, ACKR2, ACLY, ACOT7, ACOT8, ACOX1,
ACOX2, ACOX3, ACP1, ACP2, ACRBP, ACSF3, ACSL3, ACSL6, ACSM3, ACSS2, ACTB, ACTG1, ACTG1P25, ACTL6A, ACTMAP, ACTN1, ACTN1-DT, ACTN3, ACTN4, ACTR2, ACTR3, ACTR5, ACTR6, ACVR1, ACVR2B-AS1,
ACY1, ACYP2, ADAM10, ADAM11, ADAM15, ADAM17, ADAM9, ADAMTS14, ADAMTS3, ADAP2, ADAR, ADARB1, ADAT1, ADAT2, ADCK1, ADCK5, ADCY7, ADD1, ADD2, ADD3, ADGRB3, ADGRE2, ADGRE3, ADGRE5, ADGRF3,
ADGRG1, ADGRG7, ADGRL1, ADGRL1-AS1, ADGRV1, ADH5, ADHFE1, ADIPOR1, ADISSP, ADK, ADNP, ADNP-AS1, ADNP2, ADO, ADPGK, ADPRM, ADPRS, ADRA1D, ADRM1, ADSL, ADSS1, AEN, AF129408.1, AF241728.1, AFAP1-AS1,
AFDN, AFF1, AFF4, AFF4-DT, AFG2A, AFG2B, AFG3L1P, AFG3L2, AFMID, AGA, AGAP3, AGBL2, AGBL5, AGBL5-AS1, AGFG1, AGGF1, AGK, AGK-DT, AGL, AGO1, AGO2, AGO3, AGPAT1, AGPAT2, AGPAT4,
AGPAT5, AGPS, AGPS-DT, AHCTF1, AHCY, AHCYL1, AHCYL2, AHDC1, AHI1, AHI1-DT, AHNAK, AHR, AHSA1, AHSA2P, AICDA, AIG1, AIMP1, AIMP2, AIP, AIRIM, AK3, AK4, AK6, AK7, AKAP1,
AKAP1-DT, AKAP13, AKAP17A, AKAP3, AKAP8, AKAP8L, AKAP9, AKIP1, AKIRIN1, AKIRIN2, AKNAD1, AKR1A1, AKR1C1, AKR7A2, AKT2, AKTIP, AL008635.1, AL020996.1, AL020997.2, AL022157.1, AL023881.1, AL031123.2, AL031432.3, AL031600.2, AL031665.2,
AL031848.2, AL033504.1, AL033528.2, AL034428.1, AL049780.2, AL049796.1, AL080276.2, AL109811.4, AL109945.1, AL118558.3, AL132857.1, AL133551.1, AL135905.1, AL136301.1, AL137009.1, AL137060.3, AL137802.2, AL137856.1, AL138762.1, AL138831.1, AL138831.2, AL138966.2, AL139099.4, AL139246.5, AL139286.2,
AL139288.1, AL139424.1, AL157813.1, AL158152.2, AL158832.1, AL158835.2, AL158847.1, AL160004.1, AL160291.1, AL161756.1, AL161772.1, AL161937.1, AL162311.3, AL353708.1, AL353708.3, AL353771.1, AL353803.4, AL354707.1, AL354919.2, AL355001.2, AL355297.2, AL356017.1, AL356441.1, AL356488.2, AL357314.1,
AL358472.4, AL358790.1, AL359711.2, AL359878.1, AL360012.1, AL365436.2, AL390294.1, AL391834.2, AL392046.1, AL392086.1, AL513211.1, AL590714.1, AL590787.1, AL592295.4, AL596094.1, AL627171.1, AL645608.1, AL691482.3, AL731577.1, AL731577.2, ALAS1, ALDH1A2, ALDH1B1, ALDH3A2, ALDH3B2,
ALDH7A1, ALDH9A1, ALDOA, ALG1, ALG10, ALG10B, ALG12, ALG13, ALG2, ALG3, ALG5, ALG6, ALG8, ALKBH1, ALKBH2, ALKBH3, ALKBH3-AS1, ALKBH4, ALKBH5, ALKBH6, ALMS1, ALPK1, ALS2, AMACR, AMBRA1,
AMD1, AMDHD2, AMER1, AMIGO3, AMN1, AMOTL2, AMPD2, AMPD3, AMZ2, AMZ2P1, ANAPC1, ANAPC15, ANAPC16, ANAPC2, ANAPC4, ANAPC5, ANAPC7, ANGEL1, ANGPTL6, ANK1, ANKEF1, ANKFY1, ANKHD1, ANKHD1-DT, ANKHD1-EIF4EBP3,
ANKIB1, ANKLE2, ANKMY1, ANKMY2, ANKRD11, ANKRD12, ANKRD13C, ANKRD13C-DT, ANKRD13D, ANKRD16, ANKRD17, ANKRD17-DT, ANKRD23, ANKRD26, ANKRD28, ANKRD31, ANKRD33BP1, ANKRD39, ANKRD40, ANKRD42, ANKRD42-DT, ANKRD46, ANKRD54, ANKS1B, ANKS3,
ANKZF1, ANLN, ANO10, ANP32A, ANP32B, ANP32E, ANXA1, ANXA11, ANXA4, ANXA5, ANXA7, AOPEP, AP000350.5, AP000474.1, AP000547.3, AP000640.1, AP000692.2, AP000769.2, AP000781.1, AP000786.1, AP000944.1, AP001062.2, AP001160.3, AP001180.2, AP001267.1,
AP001267.2, AP001267.4, AP001269.4, AP001432.1, AP001893.3, AP002433.1, AP003068.1, AP003419.2, AP003498.1, AP004609.3, AP005264.1, AP005329.3, AP1AR, AP1B1, AP1G1, AP1G2, AP1S1, AP1S2, AP2A1, AP2M1, AP2S1, AP3B1, AP3B2, AP3D1, AP3M1,
AP3S1, AP3S2, AP4B1, AP4E1, AP4M1, AP4S1, AP5B1, AP5M1, AP5S1, AP5Z1, APAF1, APBA3, APBB1, APBB3, APC, APEH, APH1A, API5, APIP, APLP2, APMAP, APOO, APPBP2, APPL1, APPL2,
APRT, APTR, APTX, AQP10, AQP8, AQR, ARAF, ARAP1, ARB2A, ARCN1, AREG, AREL1, ARF1, ARF3, ARF4, ARF5, ARF6, ARFGAP1, ARFGAP2, ARFGEF2, ARFIP2, ARFRP1, ARG2, ARGLU1, ARHGAP1,
ARHGAP11A, ARHGAP12, ARHGAP18, ARHGAP21, ARHGAP22, ARHGAP4, ARHGAP45, ARHGDIB, ARHGEF1, ARHGEF11, ARHGEF17, ARHGEF18, ARHGEF25, ARHGEF37, ARHGEF39, ARHGEF7, ARHGEF9, ARID1A, ARID1B, ARID3B, ARID4A, ARID4B, ARIH1, ARIH2, ARL1,
ARL13B, ARL14EP, ARL15, ARL2BP, ARL3, ARL4A, ARL5A, ARL5B, ARL6IP1, ARL6IP4, ARL6IP6, ARL8B, ARMC1, ARMC10, ARMC5, ARMC7, ARMC9, ARMCX5, ARMCX5-GPRASP2, ARMH1, ARMH3, ARMH4, ARNT, ARPC1A, ARPC1B,
ARPC2, ARPC3, ARPC4, ARPC4-TTLL3, ARPC5, ARPC5L, ARPP19, ARRDC1, ARRDC2, ARRDC3, ARRDC3-AS1, ARRDC4, ARSA, ART4, ART5, ASAH1, ASAP3, ASB1, ASB13, ASB16-AS1, ASB6, ASB8, ASCC1, ASCC3, ASF1A,
ASF1B, ASH1L, ASIC4, ASL, ASNS, ASNSD1, ASPH, ASPM, ASPSCR1, ASXL1, ASXL2, ATAD2, ATAD2B, ATAD3A, ATAD3B, ATAD5, ATAT1, ATE1, ATF3, ATF4, ATF5, ATF6, ATF6-DT, ATF6B, ATF7,
ATF7-NPFF, ATF7IP, ATF7IP2, ATG10, ATG12, ATG13, ATG14, ATG16L1, ATG16L2, ATG2A, ATG4C, ATG4D, ATG7, ATG9A, ATIC, ATL1, ATL2, ATM, ATMIN, ATN1, ATOSA, ATOX1, ATP11A, ATP11B, ATP11C,
ATP13A1, ATP13A3, ATP13A4, ATP1A1, ATP1A1-AS1, ATP1B1, ATP1B3, ATP23, ATP2A1, ATP2A1-AS1, ATP2A2, ATP2A3, ATP2B4, ATP2C1, ATP5F1A, ATP5F1B, ATP5F1C, ATP5F1E, ATP5IF1, ATP5MC1, ATP5MC2, ATP5MC3, ATP5ME, ATP5MF, ATP5MF-PTCD1,
ATP5MG, ATP5MJ, ATP5MK, ATP5PD, ATP5PO, ATP6AP1, ATP6AP1-DT, ATP6V0A2, ATP6V0B, ATP6V0C, ATP6V0E1, ATP6V1B2, ATP6V1C1, ATP6V1D, ATP6V1E2, ATP6V1FP1, ATP6V1G1, ATP6V1G2, ATP6V1G2-DDX39B, ATP6V1H, ATP8A1, ATP8A2, ATP8B3, ATPAF1, ATPSCKMT,
ATR, ATRAID, ATRN, ATXN1L, ATXN2, ATXN2L, ATXN7L1, ATXN7L3, ATXN7L3-AS1, ATXN7L3B, AUH, AUNIP, AUP1, AURKAIP1, AURKB, AVL9, AVPI1, AXIN1, AXL, AZI2, AZIN1, B2M, B3GALNT2, B3GALT1-AS1, B3GALT4,
B3GALT6, B3GALT9, B4GALNT1, B4GALT1, B4GALT3, B4GALT4, B4GALT7, B9D1, BAAT, BABAM1, BACC1, BACH2, BAD, BAG1, BAG2, BAG3, BAG4, BAHCC1, BAIAP2, BAIAP2-DT, BAIAP2L1, BAIAP3, BAK1, BAMBI, BANF1,
BAP1, BARD1, BASP1, BASP1-AS1, BATF3, BAZ1A, BAZ2A, BBC3, BBIP1, BBLN, BBS1, BBS10, BBS2, BBS4, BBS7, BBS7-DT, BBX, BCAN-AS2, BCAP29, BCAP31, BCAR1, BCAR3, BCAS2, BCAS3, BCAS4,
BCAT1, BCAT2, BCDIN3D, BCDIN3D-AS1, BCKDHA, BCKDHB, BCKDK, BCL10, BCL2A1, BCL2L1, BCL2L11, BCL2L12, BCL2L13, BCL2L2, BCL2L2-PABPN1, BCL6, BCL7B, BCL7C, BCL9L, BCLAF1, BCOR, BCORL1, BCRP2, BDNF-AS, BDP1,
BECN1, BET1L, BEX4, BFAR, BFSP1, BHLHE40, BICD2, BICRA, BICRA-AS2, BICRAL, BIN3, BIRC6, BISPR, BIVM, BKGD, BLM, BLOC1S2, BLOC1S5, BLOC1S5-TXNDC5, BLOC1S6, BLTP2, BLTP3B, BLTP3B-DT, BMERB1, BMI1,
BMPR1A, BMPR2, BMS1, BMS1P4, BMS1P4-AGAP5, BNIP1, BNIP3, BOD1, BOD1L1, BOLA1, BOLA3, BOLA3-DT, BOP1, BORCS5, BORCS7, BORCS8, BPHL, BPNT1, BPNT2, BPTF, BRAF, BRAP, BRAT1, BRCA2, BRCC3,
BRD10, BRD2, BRD3, BRD8, BRF2, BRIX1, BRK1, BRMS1, BRPF3, BRWD3, BSDC1, BSG, BST2, BTAF1, BTBD1, BTBD10, BTBD7, BTD, BTF3, BTG1, BTG2, BTG2-DT, BTG3, BTK, BTN2A1,
BTN2A2, BTNL12P, BTNL9, BUB1B, BUB3, BUD13, BUD13-DT, BUD23, BUD31, BX284668.6, BX323046.1, BX546450.1, BZW1, BZW2, C10orf143, C10orf88, C10orf95-AS1, C11orf21, C11orf24, C11orf58, C11orf65, C11orf68, C11orf71, C11orf98, C12orf43,
C12orf57, C12orf60, C14orf119, C14orf39, C14orf93, C15orf40, C15orf61, C16orf46, C16orf95, C16orf95-DT, C17orf100, C17orf114, C17orf58, C17orf67, C17orf75, C18orf32, C18orf54, C19orf12, C19orf25, C19orf47, C19orf48P, C19orf53, C19orf73, C19orf81, C1GALT1,
C1GALT1C1, C1GALT1C1L, C1orf122, C1orf216, C1orf50, C1orf52, C1orf53, C1orf74, C1QBP, C1QTNF6, C1RL, C2, C21orf58, C21orf91, C22orf23, C22orf46P, C2CD2L, C2CD3, C2CD5, C2orf15, C2orf42, C2orf68, C2orf69, C2orf76, C3orf38,
C4orf33, C4orf36, C5orf24, C5orf34, C5orf63, C6orf120, C6orf141, C6orf47, C6orf62, C6orf89, C8orf33, C8orf76, C8orf82, C8orf88, C9, C9orf163, C9orf43, C9orf78, C9orf85, CA1, CA11, CA13, CA8, CAAP1, CAB39,
CAB39L, CABYR, CACFD1, CACHD1, CACNB3, CACTIN, CACUL1, CAD, CADM1, CAGE1, CALCOCO2, CALM1, CALM2, CALN1, CALR, CAMKK2, CAMKMT, CAMLG, CAMSAP2, CAMTA1, CAMTA2, CANX, CAP1, CAP1P2, CAPG,
CAPN1, CAPN1-AS1, CAPN2, CAPN5, CAPNS1, CAPRIN1, CAPS2, CAPZA1, CAPZA2, CAPZB, CARD19, CARD8, CARD8-AS1, CARHSP1, CARHSP1-DT, CARM1, CARMIL1, CARNMT1, CARS2, CASP10, CASP2, CASP3, CASP6, CASP9, CASS4,
CAST, CASTOR3P, CAT, CATSPER2P1, CATSPERD, CBFA2T2, CBFA2T3, CBLL1, CBLL1-AS1, CBLN3, CBR3-AS1, CBR4, CBX1, CBX2, CBX3, CBX3P2, CBX4, CBX5, CBX8, CC2D1B, CCAR1, CCAR2, CCDC102B, CCDC106, CCDC107,
CCDC116, CCDC117, CCDC121, CCDC124, CCDC125, CCDC127, CCDC134, CCDC137, CCDC137P1, CCDC14, CCDC144NL, CCDC149, CCDC15, CCDC152, CCDC157, CCDC159, CCDC162P, CCDC169, CCDC169-SOHLH2, CCDC183, CCDC186, CCDC25, CCDC32, CCDC34, CCDC43,
CCDC47, CCDC51, CCDC59, CCDC61, CCDC66, CCDC7, CCDC71, CCDC8, CCDC80, CCDC87, CCDC88A, CCDC88B, CCDC9, CCDC90B, CCDC91, CCDC92, CCDC97, CCL3, CCM2, CCNA2, CCNB1, CCNB1IP1, CCNC, CCND1, CCND2,
CCND3, CCNDBP1, CCNE2, CCNG1, CCNI, CCNJ, CCNK, CCNL1, CCNL2, CCNT1, CCNT2, CCNY, CCP110, CCPG1, CCR5AS, CCR7, CCRL2, CCS, CCSAP, CCSER1, CCSER2, CCT2, CCT4, CCT5, CCT6A,
CCT6B, CCT6P1, CCT6P3, CCT7, CCZ1, CCZ1P1, CD101-AS1, CD164, CD22, CD226, CD24, CD33, CD46, CD46P1, CD47, CD48, CD53, CD55, CD58, CD59, CD63, CD63-AS1, CD68, CD69, CD70,
CD74, CD80, CD99L2, CDAN1, CDC14A, CDC20, CDC20-DT, CDC23, CDC25A, CDC25B, CDC25C, CDC26, CDC27, CDC37, CDC37L1, CDC37L1-DT, CDC42, CDC42BPA, CDC42BPG, CDC42EP4, CDC42SE1, CDC42SE2, CDC45, CDC50A, CDC50B,
CDC6, CDC7, CDC73, CDCA4, CDCA7, CDCA8, CDH1, CDH24, CDHR3, CDIN1, CDK1, CDK10, CDK11A, CDK11B, CDK12, CDK13, CDK16, CDK17, CDK2AP2, CDK5RAP1, CDK5RAP2, CDK5RAP3, CDK7, CDK8, CDK9,
CDKAL1, CDKL1, CDKL3, CDKN1A, CDKN2AIP, CDKN2C, CDKN3, CDNF, CDPF1, CDR2, CDR2-DT, CDR2L, CDRT15P3, CDV3, CDYL, CEACAM21, CEBPA, CEBPA-DT, CEBPG, CEBPZ, CEBPZOS, CECR2, CELF1, CELF3, CEMIP2,
CEMP1, CENATAC, CENPA, CENPBD1P, CENPC, CENPF, CENPK, CENPM, CENPN, CENPP, CENPS, CENPS-CORT, CENPT, CENPU, CENPV, CENPX, CEP120, CEP131, CEP15, CEP152, CEP170, CEP19, CEP295, CEP350, CEP57L1,
CEP76, CEP83, CEP83-DT, CEP85, CEP89, CEP95, CEPT1, CERS6, CERT1, CES2, CETN3, CETN3-AS1, CFAP119, CFAP161, CFAP210, CFAP251, CFAP410, CFAP52, CFAP57, CFAP61, CFAP69, CFAP97, CFDP1, CFH, CFL1,
CFL1P8, CFLAR, CGGBP1, CHAC2, CHAF1A, CHAF1B, CHAMP1, CHCHD1, CHCHD10, CHCHD2, CHCHD2P1, CHCHD3, CHCHD7, CHCT1, CHD1, CHD2, CHD3, CHD4, CHD6, CHD8, CHEK1, CHEK2, CHERP, CHIC2, CHKB,
CHKB-CPT1B, CHKB-DT, CHM, CHML, CHMP1B, CHMP2A, CHMP2B, CHMP3, CHMP4A, CHMP5, CHMP6, CHMP7, CHORDC1, CHPF2, CHPT1, CHST11, CHST15, CHST8, CHTF8, CHTOP, CHURC1, CHURC1-FNTB, CIAO1, CIAO2A, CIAO2B,
CIAO3, CIAPIN1, CIB1, CIDECP1, CILK1, CILP, CINP, CIP2A, CIPC, CIRBP, CIRSR, CISD1, CISD2, CISD3, CISH, CITED2, CITED4, CIZ1, CKAP2, CKAP2-DT, CKAP5, CKMT2-AS1, CKS2, CLASP1, CLASP2,
CLASRP, CLCN3, CLCN6, CLCN7, CLDN14-AS1, CLDN3, CLDN6, CLDN7, CLEC16A, CLEC17A, CLEC2D, CLHC1, CLIC1, CLIC2, CLIC3, CLIC4, CLIC5, CLINT1, CLK1, CLK3, CLK4, CLN5, CLN6, CLNS1A, CLOCK,
CLP1, CLPB, CLPP, CLPTM1, CLPX, CLSTN1, CLTA, CLTC, CLTCL1, CLU, CLUH, CLYBL, CMAS, CMC1, CMC2, CMC4, CMTM6, CMTR1, CNBD2, CNBP, CNEP1R1, CNIH1, CNIH2, CNIH3, CNIH4,
CNN2, CNNM3, CNOT10, CNOT11, CNOT12, CNOT3, CNOT4, CNOT6L, CNOT7, CNOT8, CNP, CNPPD1, CNPY2, CNPY4, CNTD1, CNTRL, CNTROB, COA1, COA4, COA5, COG1, COG2, COG3, COG4, COG5,
COG8, COIL, COL4A2, COL9A2, COLGALT2, COMMD1, COMMD2, COMMD4, COMMD6, COMMD9, COMT, COP1, COPB1, COPB2, COPB2-DT, COPE, COPG1, COPG2, COPRS, COPS3, COPS5, COPS6, COPS9, COPZ1, COQ10A,
COQ10B, COQ2, COQ3, COQ5, COQ6, COQ7, COQ7-DT, COQ8A, COQ9, CORO1C, CORO6, CORO7, COX10, COX10-DT, COX11, COX14, COX15, COX16, COX17, COX18, COX19, COX20, COX4I1, COX5A, COX5B,
COX6A1, COX6C, COX7A2, COX7A2L, COX7B, COX7C, COX8A, COXFA4, CPAMD8, CPAP, CPB2-AS1, CPD, CPEB2, CPEB2-DT, CPEB3, CPEB4, CPED1, CPNE1, CPNE3, CPOX, CPQ, CPS1, CPSF1, CPSF3, CPSF4,
CPSF6, CPSF7, CPT2, CPTP, CPXM1, CR1L, CRABP2, CRACR2A, CRADD, CRAMP1, CRAT, CRB1, CRBN, CRCP, CREB1, CREBZF, CREG1, CRELD1, CRELD2, CREM, CRIM1, CRIM1-DT, CRIPT, CRISPLD2, CRK,
CRLF3, CRLS1, CRNKL1, CROT, CRPPA-AS1, CRTC1, CRTC2, CRTC3-AS1, CRY2, CRYAB, CRYZ, CS, CSDE1, CSE1L, CSE1L-DT, CSGALNACT2, CSGALNACT2-DT, CSKMT, CSMD1, CSNK1A1, CSNK1A1P1, CSNK1D, CSNK1E, CSNK1G3, CSNK2A1,
CSPP1, CSRNP2, CSRP1, CSRP1-AS1, CST3, CSTB, CSTF2, CSTF2T, CSTF3, CSTF3-DT, CT55, CTBP1-DT, CTBS, CTCF, CTDSP2, CTHRC1, CTNNA1, CTNNA1-AS1, CTNNA2, CTNNAL1, CTNNB1, CTNNBIP1, CTNNBL1, CTNND1, CTNND2,
CTNS, CTPS1, CTR9, CTSA, CTSB, CTSC, CTSD, CTSZ, CTTN, CTTNBP2, CTU2, CUL3, CUL4A, CUL5, CUL7, CUTC, CWC15, CWC25, CWF19L1, CWF19L2, CXCL2, CXCL3, CXCR4, CXorf38, CXXC5,
CYB561A3, CYB561D1, CYB5D1, CYB5D2, CYB5R3, CYB5R4, CYB5R5, CYBA, CYBC1, CYBRD1, CYC1, CYCS, CYP20A1, CYP2E1, CYP2R1, CYP46A1, CYP4V2, CYP51A1, CYP51A1-AS1, CYREN, CYRIB, CYSTM1, CYTH1, CYTH2, CYTH3,
CYTIP, CZIB, CZIB-DT, D2HGDH, DAAM1, DAB1, DAB2, DAD1, DAGLB, DALRD3, DANCR, DAP, DAP-DT, DAP3, DAPK3, DARS1, DARS1-AS1, DAZAP2, DBF4, DBI, DBIL5P, DBNL, DBP, DBR1, DBT,
DCAF1, DCAF12, DCAF13, DCAF15, DCAF16, DCAF5, DCAF6, DCAF7, DCAKD, DCBLD2, DCDC1, DCLRE1B, DCLRE1C, DCP1A, DCP1B, DCP2, DCPH1, DCTN2, DCTN5, DCTN6, DCTN6-DT, DCTPP1, DCUN1D1, DCUN1D2, DCUN1D5,
DCXR, DCXR-DT, DDAH2, DDB1, DDB2, DDHD1, DDHD1-DT, DDHD2, DDI2, DDIT3, DDIT4, DDR1, DDRGK1, DDX1, DDX10, DDX17, DDX18, DDX19A, DDX19A-DT, DDX19B, DDX21, DDX23, DDX24, DDX25, DDX27,
DDX31, DDX39A, DDX39B, DDX39B-AS1, DDX3X, DDX42, DDX46, DDX47, DDX49, DDX5, DDX50, DDX51, DDX52, DDX54, DDX55, DDX56, DDX59, DDX6, DEAF1, DECR2, DEDD2, DEF8, DEFB133, DEGS1, DEK,
DELE1, DENND10, DENND1A, DENND1B, DENND2B, DENND4A, DENND4B, DENND4C, DENND6A, DENND6A-DT, DENND6B, DENR, DEPDC1, DEPDC1B, DEPDC5, DEPTOR, DERA, DERL1, DERL2, DESI1, DESI2, DFFA, DGAT1, DGCR2, DGCR6L,
DGCR8, DGKA, DGKD, DGKE, DHCR24, DHCR7, DHFR, DHFR2, DHODH, DHPS, DHRS1, DHRS11, DHRS12, DHRS13, DHRS4-AS1, DHRS7, DHRS7B, DHTKD1, DHX15, DHX16, DHX30, DHX32, DHX34, DHX37, DHX38,
DHX57, DHX9, DIABLO, DIAPH1, DIAPH3, DICER1, DICER1-AS1, DIDO1, DIP2A, DIP2B, DIPK1A, DIPK2A, DIS3L2, DISP3, DIXDC1, DKK1, DLAT, DLC1, DLEU2, DLG1, DLG2, DLG4, DLGAP4-AS1, DLL1, DLL4,
DLST, DLX1, DMAC2, DMAC2L, DMAP1, DMBX1, DMC1, DMGDH, DMRT2, DMWD, DMXL2, DNA2, DNAAF1, DNAAF3, DNAAF5, DNAAF8, DNAH14, DNAH7, DNAI1, DNAI7, DNAJA1, DNAJA2, DNAJA2-DT, DNAJA3, DNAJB1,
DNAJB11, DNAJB12, DNAJB14, DNAJB2, DNAJB4, DNAJB5, DNAJB5-DT, DNAJB6, DNAJB9, DNAJC10, DNAJC11, DNAJC12, DNAJC14, DNAJC16, DNAJC19, DNAJC2, DNAJC21, DNAJC24, DNAJC25, DNAJC25-GNG10, DNAJC27, DNAJC27-AS1, DNAJC28, DNAJC3, DNAJC3-DT,
DNAJC30, DNAJC6, DNAJC8, DNAJC9-AS1, DNAL1, DNASE1, DNASE2, DNHD1, DNM1, DNM1L, DNMT1, DNMT3B, DNPH1, DNTTIP1, DNTTIP2, DOCK2, DOCK4, DOCK8, DOCK9, DOK1, DOK3, DOLK, DOLPP1, DONSON, DOP1B,
DPF2, DPH1, DPH3, DPH5, DPH5-DT, DPM1, DPM2, DPP3, DPP7, DPP8, DPY19L3, DPY19L3-DT, DPY19L4, DPY30, DPYSL2, DPYSL5, DR1, DRAP1, DRC10, DRC4, DRC8, DRC9, DRG1, DRG2, DSC2,
DSCAM-AS1, DSCC1, DSE, DSP, DSP-AS1, DST, DSTN, DSTYK, DTD2, DTL, DTWD1, DTWD2, DTYMK, DUS2, DUS4L, DUSP1, DUSP11, DUSP18, DUSP2, DUSP22, DUT, DUT-AS1, DVL2, DVL3, DYNC1H1,
DYNC1LI1, DYNC1LI2, DYNC1LI2-DT, DYNC2I2, DYNC2LI1, DYNLL1, DYNLL2, DYNLL2-DT, DYNLRB1, DYNLT1, DYNLT2, DYNLT2B, DYRK2, DYRK3, DYRK3-AS1, DYSF, DZANK1, DZIP3, E2F1, E2F3, E2F4, E2F6, E4F1, EAF1, EAF2,
EAPP, EBAG9, EBF1, EBNA1BP2, ECD, ECE1, ECE2, ECHDC1, ECHDC2, ECI1, ECM1, ECPAS, ECT2, EDC3, EDC4, EDEM1, EDEM2, EDEM3, EDF1, EDRF1, EDRF1-DT, EEA1, EED, EEF1A1, EEF1A1P23,
EEF1AKMT1, EEF1AKMT2, EEF1AKMT3, EEF1D, EEF1E1, EEF1G, EEF2, EEFSEC, EEIG1, EFCAB11, EFCAB7, EFEMP2, EFHC1, EFHD2, EFL1, EFNA1, EFNA4, EFNA4-EFNA3, EFNB2, EGFL7, EGLN3, EGOT, EGR1, EGR2, EHBP1L1,
EHD1, EHD2, EHHADH, EHMT1, EHMT2, EI24, EID1, EIF1, EIF1AD, EIF1AX, EIF1B, EIF2A, EIF2AK1, EIF2AK2, EIF2AK3, EIF2AK3-DT, EIF2AK4, EIF2B1, EIF2B2, EIF2B3, EIF2B5, EIF2D, EIF2S1, EIF2S3, EIF3A,
EIF3B, EIF3D, EIF3E, EIF3G, EIF3H, EIF3I, EIF3J, EIF3J-DT, EIF3K, EIF3L, EIF3M, EIF4A1, EIF4A2, EIF4A3, EIF4E, EIF4E2, EIF4EBP2, EIF4G1, EIF4G2, EIF4G3, EIF4H, EIF5, EIF5A, EIF5B, EIPR1,
ELAC2, ELAVL1, ELF1, ELF2, ELF3, ELK3, ELK4, ELL, ELL3, ELMO2, ELMOD2, ELMOD3, ELOA, ELOA-AS1, ELOF1, ELOVL1, ELOVL6, ELOVL7, ELP1, ELP2, ELP3, ELP4, ELP6, EMC1-AS1, EMC10,
EMC2, EMC3, EMC4, EMC6, EMC7, EMC8, EMD, EME1, EME2, EML2, EML4, EML6, EMP2, EMSY, EMSY-DT, ENAM, ENC1, ENDOD1, ENDOG, ENDOV, ENKUR, ENO1, ENO1-AS1, ENO3, ENOPH1,
ENOSF1, ENOX2, ENPP3, ENSG00000004866, ENSG00000063587, ENSG00000064489, ENSG00000100101, ENSG00000105793, ENSG00000105889, ENSG00000111780, ENSG00000111850, ENSG00000115239, ENSG00000116957, ENSG00000120709, ENSG00000124224, ENSG00000133961, ENSG00000141858, ENSG00000141979, ENSG00000144455, ENSG00000144785, ENSG00000145979, ENSG00000148362, ENSG00000151327, ENSG00000152926, ENSG00000156273,
ENSG00000158169, ENSG00000159216, ENSG00000163156, ENSG00000164053, ENSG00000166848, ENSG00000167774, ENSG00000167807, ENSG00000168852, ENSG00000169084, ENSG00000169093, ENSG00000170919, ENSG00000171570, ENSG00000174840, ENSG00000176700, ENSG00000176752, ENSG00000176933, ENSG00000177337, ENSG00000178636, ENSG00000178882, ENSG00000179082, ENSG00000180385, ENSG00000181222, ENSG00000186184, ENSG00000186448, ENSG00000186493,
ENSG00000186854, ENSG00000187172, ENSG00000188002, ENSG00000188223, ENSG00000196295, ENSG00000196301, ENSG00000196741, ENSG00000196826, ENSG00000197536, ENSG00000197912, ENSG00000198948, ENSG00000200084, ENSG00000200895, ENSG00000201533, ENSG00000203546, ENSG00000203709, ENSG00000203761, ENSG00000203804, ENSG00000204055, ENSG00000205464, ENSG00000205534, ENSG00000205622, ENSG00000206828, ENSG00000212127, ENSG00000213160,
ENSG00000214189, ENSG00000214796, ENSG00000215067, ENSG00000215146, ENSG00000215154, ENSG00000215447, ENSG00000215464, ENSG00000215838, ENSG00000215878, ENSG00000216775, ENSG00000219532, ENSG00000220871, ENSG00000221990, ENSG00000223473, ENSG00000223478, ENSG00000223508, ENSG00000223546, ENSG00000223635, ENSG00000223653, ENSG00000223725, ENSG00000223734, ENSG00000223745, ENSG00000223768, ENSG00000223782, ENSG00000223797,
ENSG00000224032, ENSG00000224043, ENSG00000224063, ENSG00000224157, ENSG00000224358, ENSG00000224441, ENSG00000224467, ENSG00000224505, ENSG00000224579, ENSG00000224616, ENSG00000224669, ENSG00000224730, ENSG00000224988, ENSG00000225138, ENSG00000225407, ENSG00000225446, ENSG00000225513, ENSG00000225727, ENSG00000225760, ENSG00000225806, ENSG00000225880, ENSG00000225969, ENSG00000225975, ENSG00000225981, ENSG00000226314,
ENSG00000226419, ENSG00000226435, ENSG00000226553, ENSG00000226659, ENSG00000226756, ENSG00000226803, ENSG00000226853, ENSG00000226864, ENSG00000226933, ENSG00000227036, ENSG00000227671, ENSG00000227775, ENSG00000227799, ENSG00000227803, ENSG00000227946, ENSG00000228043, ENSG00000228044, ENSG00000228175, ENSG00000228201, ENSG00000228265, ENSG00000228274, ENSG00000228288, ENSG00000228293, ENSG00000228327, ENSG00000228393,
ENSG00000228624, ENSG00000228782, ENSG00000228791, ENSG00000228801, ENSG00000229299, ENSG00000229388, ENSG00000229539, ENSG00000229766, ENSG00000229862, ENSG00000229947, ENSG00000229970, ENSG00000230138, ENSG00000230185, ENSG00000230258, ENSG00000230310, ENSG00000230530, ENSG00000230658, ENSG00000230832, ENSG00000230910, ENSG00000231154, ENSG00000231471, ENSG00000231584, ENSG00000231770, ENSG00000231802, ENSG00000231856,
ENSG00000232065, ENSG00000232098, ENSG00000232104, ENSG00000232879, ENSG00000233058, ENSG00000233098, ENSG00000233203, ENSG00000233246, ENSG00000233396, ENSG00000233509, ENSG00000233529, ENSG00000233797, ENSG00000233836, ENSG00000233937, ENSG00000234350, ENSG00000234494, ENSG00000234509, ENSG00000234678, ENSG00000235035, ENSG00000235088, ENSG00000235189, ENSG00000235494, ENSG00000235910, ENSG00000235944, ENSG00000235945,
ENSG00000236021, ENSG00000236056, ENSG00000236153, ENSG00000236200, ENSG00000236269, ENSG00000236514, ENSG00000236519, ENSG00000236591, ENSG00000237021, ENSG00000237054, ENSG00000237298, ENSG00000237436, ENSG00000237525, ENSG00000237753, ENSG00000237945, ENSG00000237947, ENSG00000238123, ENSG00000238290, ENSG00000238755, ENSG00000239969, ENSG00000239985, ENSG00000239995, ENSG00000240050, ENSG00000240063, ENSG00000240790,
ENSG00000240875, ENSG00000242073, ENSG00000242162, ENSG00000242308, ENSG00000242337, ENSG00000243024, ENSG00000243479, ENSG00000244036, ENSG00000244239, ENSG00000244560, ENSG00000244573, ENSG00000244627, ENSG00000244879, ENSG00000245059, ENSG00000245281, ENSG00000245322, ENSG00000245750, ENSG00000245904, ENSG00000245910, ENSG00000245958, ENSG00000246250, ENSG00000246263, ENSG00000246889, ENSG00000246982, ENSG00000247317,
ENSG00000247324, ENSG00000247735, ENSG00000248101, ENSG00000248740, ENSG00000248925, ENSG00000248993, ENSG00000249085, ENSG00000249240, ENSG00000249249, ENSG00000249345, ENSG00000249406, ENSG00000249673, ENSG00000249773, ENSG00000249898, ENSG00000250061, ENSG00000250159, ENSG00000250222, ENSG00000250264, ENSG00000250299, ENSG00000250349, ENSG00000250496, ENSG00000250644, ENSG00000251003, ENSG00000251131, ENSG00000251396,
ENSG00000251445, ENSG00000251537, ENSG00000252211, ENSG00000253133, ENSG00000253320, ENSG00000253395, ENSG00000253582, ENSG00000253603, ENSG00000253618, ENSG00000253633, ENSG00000253701, ENSG00000253720, ENSG00000253852, ENSG00000253917, ENSG00000253981, ENSG00000254067, ENSG00000254483, ENSG00000254518, ENSG00000254635, ENSG00000254692, ENSG00000254732, ENSG00000254860, ENSG00000254929, ENSG00000254979, ENSG00000255104,
ENSG00000255121, ENSG00000255139, ENSG00000255145, ENSG00000255198, ENSG00000255234, ENSG00000255254, ENSG00000255292, ENSG00000255339, ENSG00000255432, ENSG00000255507, ENSG00000255508, ENSG00000255513, ENSG00000255517, ENSG00000255663, ENSG00000255872, ENSG00000255992, ENSG00000256028, ENSG00000256030, ENSG00000256044, ENSG00000256073, ENSG00000256100, ENSG00000256206, ENSG00000256377, ENSG00000256407, ENSG00000256464,
ENSG00000256591, ENSG00000256632, ENSG00000256646, ENSG00000256825, ENSG00000256861, ENSG00000256950, ENSG00000256966, ENSG00000257052, ENSG00000257065, ENSG00000257135, ENSG00000257221, ENSG00000257252, ENSG00000257303, ENSG00000257379, ENSG00000257433, ENSG00000257512, ENSG00000257800, ENSG00000257921, ENSG00000258017, ENSG00000258038, ENSG00000258101, ENSG00000258186, ENSG00000258325, ENSG00000258376, ENSG00000258539,
ENSG00000258653, ENSG00000258674, ENSG00000258677, ENSG00000258704, ENSG00000258728, ENSG00000258924, ENSG00000258982, ENSG00000258999, ENSG00000259013, ENSG00000259053, ENSG00000259164, ENSG00000259316, ENSG00000259347, ENSG00000259349, ENSG00000259425, ENSG00000259522, ENSG00000259685, ENSG00000259687, ENSG00000259709, ENSG00000259755, ENSG00000259784, ENSG00000259827, ENSG00000259943, ENSG00000259953, ENSG00000259984,
ENSG00000260000, ENSG00000260007, ENSG00000260018, ENSG00000260093, ENSG00000260170, ENSG00000260213, ENSG00000260274, ENSG00000260285, ENSG00000260342, ENSG00000260404, ENSG00000260430, ENSG00000260475, ENSG00000260519, ENSG00000260526, ENSG00000260537, ENSG00000260608, ENSG00000260657, ENSG00000260669, ENSG00000260729, ENSG00000260735, ENSG00000260774, ENSG00000260778, ENSG00000260806, ENSG00000260992, ENSG00000261002,
ENSG00000261067, ENSG00000261071, ENSG00000261092, ENSG00000261220, ENSG00000261242, ENSG00000261420, ENSG00000261423, ENSG00000261459, ENSG00000261485, ENSG00000261553, ENSG00000261575, ENSG00000261717, ENSG00000261761, ENSG00000261831, ENSG00000261886, ENSG00000262302, ENSG00000262304, ENSG00000262481, ENSG00000262583, ENSG00000262587, ENSG00000262633, ENSG00000262660, ENSG00000262728, ENSG00000262879, ENSG00000263063

Factor: PML (PML nuclear body scaffold)
